Organism: Drosophila melanogaster
Source: Gene Ontology annotations
Aspect: biological process
Evidence codes: IMP mutant phenotype; NAS non-traceable author statement; TAS traceable author statement

Genes annotated directly (3):
- Antp (Antennapedia): involved in, IMP PMID:3821869; TAS PMID:6330741
- tsh (teashirt): involved in, IMP PMID:1360402
- Ubx (Ultrabithorax): involved in, NAS PMID:12459721; IMP PMID:16971094

GO term: specification of segmental identity, thorax
The specification of the characteristic structures of the thoracic segments following establishment of segment boundaries. Identity is considered to be the aggregate of characteristics by which a structure is recognized.
Identifier: GO:0007384
Parent terms: is a specification of segmental identity, trunk
